KLF2 human tf ARCHS4 coexpression
Homo sapiens, Enrichr library ARCHS4 TFs Coexp

Set type: genes whose expression correlates most with the named gene across public RNA-seq samples
Resource: http://amp.pharm.mssm.edu/archs4

Genes (299):
ABCA7, ABHD17A, ABTB1, AC018755.18, AC093162.5, ACAP1, ADAM8, ADCY7, ADGRE3, ADGRE5, ADGRG3, AKAP17A, AKNA, ALOX5, ANKRD13D, AP5B1, APBB1IP, ARAP1, ARHGAP25, ARHGAP27, ARHGAP30, ARHGAP4, ARHGAP45, ARHGAP9, ARHGEF18,
ARRB2, ARRDC2, ATG16L2, ATG2A, ATP2A3, BTG1, BTN3A1, BTN3A3, C11orf21, C19orf38, CARD11, CARMIL2, CASP8, CBX7, CCDC69, CCDC88B, CCDC88C, CCND3, CD247, CD300LB, CD37, CD3E, CD5, CD6, CD7,
CDC42SE1, CEACAM3, CFP, CNN2, CORO1A, CORO7, COTL1, CSF2RB, CSF3R, CSK, CSNK1G2, CTB-133G6.1, CTD-2207O23.3, CTDSP1, CXCR1, CXCR2, CYBA, CYBC1, CYTH1, CYTH4, DEF6, DENND1C, DENND4B, DGKZ, DNAH1,
DOCK2, DOCK8, DOK2, DOK3, DPEP2, EFHD2, EHBP1L1, EML3, ENGASE, ETS1, EVI2B, EVL, FAM157A, FAM193B, FAM53B, FAM78A, FBRS, FCMR, FGD3, FGR, FLI1, FLOT2, FMNL1, FPR1, FRAT1,
GIMAP1, GIMAP1-GIMAP5, GIMAP5, GIMAP8, GLT1D1, GMIP, GNAI2, GPSM3, GRK2, GRK6, GZMM, HCK, HCLS1, HDAC10, HK3, HLA-A, HLA-B, HLA-C, HLA-E, HRH2, ICAM3, IFITM2, IKZF1, IL10RA, IL16,
IL17RA, IL4R, IL6R, INPP5D, IQSEC1, ITGAL, ITGAX, ITGB2, ITPKB, JADE2, JAK3, JAML, JUNB, JUND, KDM6B, KLF13, LAPTM5, LCP2, LDLRAP1, LENG8, LFNG, LILRA1, LILRA2, LILRB3, LIMD2,
LIME1, LRCH4, LRP10, LRRC25, LSP1, MAP3K3, MCL1, MICAL1, MLLT6, MMP25, MOB3A, MYD88, MYO1F, MYO1G, MYO9B, NADK, NBEAL2, NCF1, NCF1B, NCF1C, NCF4, NFAM1, NLRC3, NLRC5, NLRP1,
NOP53, P2RY8, PACS1, PARP10, PARVG, PBX2, PBXIP1, PER1, PGGHG, PIK3CD, PIK3IP1, PIK3R5, PITPNM1, PLCB2, PPM1M, PPP1R18, PPP1R9B, PREX1, PRKD2, PSD4, PSTPIP1, PTK2B, PTPN6, PXN, R3HDM4,
RAB43, RAC2, RARA, RASA3, RASAL3, RASGRP2, RASGRP4, RASSF3, RASSF5, RCSD1, RELT, REXO1, RGS14, RGS19, RIN3, RIPOR2, RNASET2, RNF166, RNF44, RNPEPL1, RP11-1094M14.8, RP11-206L10.2, RP11-564A8.8, RP4-669L17.8, RPS6KA1,
RUNX3, S1PR4, SAP25, SASH3, SBNO2, SECTM1, SELPLG, SEMA4D, SETD1B, SF1, SH3BP1, SH3BP2, SHKBP1, SIGIRR, SIPA1, SIRPB1, SIRPB2, SLC12A9, SLC46A2, SMAP2, SPI1, SPOCK2, SSH2, STAT5B, STAT6,
STK10, STXBP2, SUN2, SYTL1, TAGAP, TAP2, TBC1D10C, TCF7, TCIRG1, TECPR1, TEPSIN, TFEB, TGFB1, THEMIS2, TLE5, TMC6, TMC8, TMEM63A, TNFRSF10C, TNFRSF14, TNFRSF1B, TNFSF12, TRABD, TRAF3IP3, TRANK1,
TRAPPC10, TRAPPC14, TSC22D4, TXNIP, TYK2, UBA7, UBALD2, UNC13D, VASP, VAV1, VSIR, WAS, WDTC1, WIPF1, XPO6, YPEL3, ZAP70, ZBTB7B, ZDHHC18, ZNF276, ZNF467, ZNF831, ZNF865, ZYX
